Ribose 5-phosphate
Homo sapiens, Harmonizome dataset MW Enzyme Metabolite Associations

Link: https://www.kegg.jp/entry/C00117
Set type: metabolite
Association: protein-metabolite associations from low-throughput or high-throughput metabolomics studies
Measurement: association by data aggregation

Genes (9):
DDR2, NUDT5, PGM1, PGM2, PRPS1, PRPS1L1, PRPS2, RBKS, RPIA
